Transcription factor: NPAS1 (neuronal PAS domain protein 1)
Species: Homo sapiens
Database: ChEA3 tissue library, innate immunity
Content: genes co-expressed with the factor in samples of this tissue

Co-expressed genes (300):
GRAPL, XXBAC-B33L19.15, MTND5P9, RP11-159F24.2, AC233755.2, C12orf42, CTA-313A17.2, NRIP2, RP11-314N13.10, PSMD10P1, RP11-371E8.4, RP11-737O24.3, LLNLR-285B5.1, RP11-201O14.1, CACNA1I, CTD-2611O12.6, RP13-1056D16.2, ZMYM1, CEACAMP3, AC002310.10, FAM27D1, UBTFL5, AC093166.2, OR4C9P, RP11-10F11.3,
PABPC1P9, CTD-3018O17.5, RP11-1217F2.22, PABPC1P13, IGHV3-20, PABPC1P6, CTD-2350C19.5, CTC-352P4.1, PABPC1P12, OR1E1, PABPC1P8, RP11-156G14.6, AL355480.1, CRYBA1, RP11-395P16.1, RP11-241F15.1, FAM218A, ADH1C, RP11-93I21.2, BCO1, PLIN1, RPL23AP75, ZBTB24, DSG1, ADAMTS6,
GLRA1, PPT2, UBTFL1, ACSM1, MTND5P19, EEF1DP1, PCNAP3, CFL1P5, RP11-674I16.2, IGKV3-11, NRAP, RP11-822E23.6, LRRC37A11P, CFAP100, KB-1027C11.4, RP11-161H23.8, RBM11, IGKV3D-11, ALG1L1P, ZDHHC23, TBC1D29P, PSMC1P5, SMIM10, FDPSP8, PGBD1,
HSPE1P27, SETP10, GLYATL1P2, RP11-648O15.1, IGHJ3, DYDC1, ELK4, ACSM3, RP11-729L2.2, CPNE5, ABCB1, ARL9, OAZ3, ARHGAP42P5, ZNF566, RPS3AP44, SPATA31C1, COA1, RPL39P36, CTD-2616J11.11, NTRK1, C4BPA, ENPP7P8, SUCLG2P4, IGHM,
FAM86C1P, RNPS1P1, LDHAL6A, FGD3, TENT5C, BBIP1, AC009961.5, PLA2G4D, DMRT1, DDX6P2, RP1, TLL2, RP11-61D1.3, SUGP1, CCDC32, RNF113A, ZNF408, RP11-16E23.4, TRIM61, AC004381.8, IGKJ3, OFCC1, AC011330.5, CDAN1, IGKJ5,
PABPC1L2A, RPSAP76, ZSCAN12, FBXO5, ERCC5, DUX4L45, CTD-2207O23.12, MARK2P4, ACBD4, RBM15, DDX31, TTC21A, ZNF599, LIPE, IGHV3-43, ZNF862, CLDND2, RP11-163E9.1, GALNT15, CRIPTO, HEATR4, RP11-15B24.5, ACTL11P, GLRA3, IGKJ4,
CRACR2B, OR7A17, MYPN, RPL9P3, PLEKHG7, HOXA4, STIM1, AL132640.1, TM9SF1, ANKRD34A, RIPPLY3, ZNF296, GALNTL5, RP11-452D2.2, SLC35A2, HSD11B1L, ZNF33B, IGHEP2, DUX4L31, FAM27E3, AP4M1, RP11-49K24.5, CHRNG, AL353662.1, STX16-NPEPL1,
RPP40, SGO1, DIPK2B, WNT7B, TAS1R3, TFAP2E, RP11-792A8.3, LINC00680, AGGF1P8, IGHV3-11, MTND5P35, RP11-430H12.2, GEMIN8, RP11-526K21.2, RP11-361M10.3, CNGA1, AC009945.4, RP11-562A8.1, MDH1B, OR52M1, RP11-760D2.12, CYMP, ZNF29P, POM121L6P, CTD-2195M18.2,
OR1S1, OR5D14, SLC25A15P3, OR4K17, MTCO2P3, EVX1, HMGN2P30, OR2X1P, RPS27P22, CTD-3233P19.7, RP11-70K10.2, NDUFA5P3, KRT8P3, AC016694.2, NDUFB4P8, RP5-892G5.2, AC010086.1, HLA-Z, NACAP7, ZNF705B, RP11-775L16.1, DUX4L16, TRAV18, RP11-106D4.3, HPR,
RP11-263C24.3, CLK3P2, GTF2IP6, HMGB1P45, AC141272.1, KRTAP5-4, RPL31P52, RGN, RPUSD4, RP11-278C7.1, RP11-777F6.3, POU5F1P4, BUD13, MISO1, TMEM256P2, RP11-322D14.1, FMR1NB, PXMP2, C6orf58, CIMIP2C, RP11-157F20.1, AC006946.12, TAS2R43, ZDHHC20P4, CIAPIN1P,
RP11-694O4.1, POM121L14P, RP11-883G10.1, RNF138P1, DMBT1, AC008746.5, ZNF136, GTF2IP2, RP11-403I13.10, RP11-280O24.3, DNAJA3, ANKHD1, FDPSP6, AC019181.3, RP11-723O4.3, RP11-173E2.1, AC136289.1, COQ10A, C20orf204, IGLV1-47, PRDM9, AC093838.4, SNTG1, RPSAP43, NFE2L3P1,
HMGB1P3, RHOQP1, CAPN13, IGHJ4, POLR3E, S1PR1, ATG9B, DQX1, RP11-344P13.3, SIAH3, ORC5, RP11-532F6.2, BORCS8, ZNF626, ATP8A2P3, TBC1D26, OCLM, PIGL, CTA-351J1.1, EFCAB10, SERPINA2, KASH5, FOXS1, SYNE2, ABHD14A
